# protein quality control for misfolded or incompletely synthesized proteins

Organism: Gallus gallus
Source: Gene Ontology annotations
Aspect: biological process
Evidence codes: IBA biological aspect of ancestor; IEA electronic annotation; ISS sequence or structural similarity

The chemical reactions and pathways resulting in the breakdown of misfolded or attenuated proteins.

Genes annotated directly (6):
- ATXN3 (ataxin 3): involved in, ISS; IBA
- LONP1 (lon peptidase 1, mitochondrial): involved in, IEA; IBA
- LONRF2 (LON peptidase N-terminal domain and ring finger 2): involved in, IBA
- OMA1 (OMA1 zinc metallopeptidase): involved in, IBA; IEA
- SAYSD1 (SAYSVFN motif domain containing 1): involved in, IBA; IEA
- STUB1 (STIP1 homology and U-box containing protein 1): involved in, IBA; IEA; ISS

Genes annotated directly: involved in, IEA (4):
ANKZF1, LONP2, UBR4, ZER1

Further genes annotated to more specific terms (6):
- RNF126 (ring finger protein 126)
- CUL3 (cullin 3)
- AFG1L (AFG1 like ATPase)
- KLHL15 (kelch like protein 15)
- UBR5 (ubiquitin protein ligase E3 component n-recognin 5)
- AFG3L2 (AFG3 like matrix AAA peptidase subunit 2)

Identifier: GO:0006515
Synonyms: degradation of misfolded or incompletely synthesized proteins; misfolded or incompletely synthesized protein breakdown; misfolded or incompletely synthesized protein catabolic process; misfolded or incompletely synthesized protein catabolism; misfolded or incompletely synthesized protein degradation; protein quality control (PQC)
Parent terms: is a protein catabolic process
Child terms with annotated genes: nuclear protein quality control by the ubiquitin-proteasome system (3); cytoplasm protein quality control (3); mitochondrial protein quality control (2)
